Organism: Homo sapiens
Source: ChEA3, ENCODE ChIP-seq library
Content: genes bound by the factor in one ENCODE ChIP-seq experiment

Putative targets (399):
SLFN12 HDAC7 KRT80 PARP2 KLHL5 POLDIP3 PER1 CDK6 DNAAF10 TCTN3 RCHY1 MIR663A CRY1 KLHDC7A TENT5B VTRNA1-3 SLC7A6 COTL1 FAM186A LACTB2 KNTC1 ANG WBP4 RNASE4 RBM39
SLC27A4 PAPPA ZNF341 DUSP1 RRM2 NEAT1 CDC37L1 RAB11B FLII MYL12A PLS3 EHBP1 DPAGT1 ANXA11 DYNC2I2 POLR1G HNRNPD FSTL3 CTPS1 LY6K PLCE1 NFE2L2 CCDC85B ZMYND11 MIR4492
STARD10 EIF3M LDB1 MYL6 ARID2 SCARNA27 MIR3175 GPX4 ART4 NEMF WDR81 PPP6R3 TRAM1 JDP2 PTPRH AP4M1 ANKRD1 AJUBA ROCK2 HAVCR1 SCRN1 ETFA EPS8L2 TMEM200B SNORD35A
WWC2 RABEP1 CD151 TM4SF4 KRR1 EIF1AD KCTD11 PTEN THAP6 ARHGEF17 MIR4479 H2AC20 EIF4A2 MNT GAPDH MIR3654 PPP1R15B ZNF579 CLTB KLF7 RSRC2 DNAJB5 S100A13 MYNN TAGLN2
SPAG7 IRF2BPL GPR39 TUBG2 ABT1 TIA1 TBL1X SACM1L DPP9 MIR22 THBS1 H2AC6 STAT3 DHX32 FGL1 FHOD1 ZNF16 MCM7 YAP1 MIR4521 AMIGO2 LINC00473 RIN2 ADAMTS10 ASB5
HES7 H2AC21 TRIM7 AVPI1 ANXA2 PPP1R13L SARS2 UBC LTA4H CCDC12 XKR9 H2AC4 H2BC4 NCOA7 H1-2 IER2 EIF3F ID1 UGT2B7 DNAJC9 CIPC PKM PRMT5 MT2A ZBTB45
CLCF1 SHF S100A2 ALG10B ANXA1 HCFC1R1 PIK3C2A KNL1 RNU6ATAC CKS1B SLC7A2 RPS19BP1 TRIM25 PLD1 CHTOP TTI2 FGB GPC6 SSBP1 PPP2CB POLR2L RPPH1 NXPH2 TMEM190 VTRNA1-2
RND3 MIR1915 FTL TRIM41 AZIN1 DIS3L HMGN4 MIR3926-1 ERCC6L2-AS1 DUSP4 CCN1 DAGLB FSCN1 WTIP HSPA6 GSTA4 ATP6V1A CCN2 MAP3K13 OSMR SMARCC2 IER3 IER5 TRA2B SCAND1
ZNF367 VTRNA1-1 CCDC107 RNU12 MIR3193 MAP2K3 POC1A PKP4 ZNF461 HRH1 APRT PLAU RRAS MIR4638 SLC45A4 CAPN2 TRAF4 ITGB1 RBBP5 EDN2 MIR4530 CREB3L2 PLXDC1 VPS28 NR4A3
MIR760 PNRC1 PLEKHG2 KRT7 SCAND3 MIR4472-2 CLTC SHC1 DENND3 EIF4G2 COPS7A S100A10 GABPB2 CSRNP1 VEGFC SSR3 RAF1 PSMB3 TSPAN4 TK1 E2F6 MIR3648-1 MTIF2 AGBL5 CAV1
SPTAN1 UPP1 PFN1 ZC3H6 TEAD4 ITPKC PLOD2 HMGCS1 TNFRSF12A H3C2 KLLN GSE1 ITGBL1 PTPN14 NNMT SERTAD2 MRPS23 SSBP2 H4C8 LATS2 LINC00525 MIR22HG CITED2 CCND1 SCNN1A
SYDE2 UEVLD NFKBIA MIR3936 SMARCD2 RMRP TRIM34 KMT2E-AS1 SERPINB9P1 SKA2 CAPNS1 PTP4A1 MEMO1 SULT2B1 MIR21 LSM14A B3GNT2 AFMID MIR4756 SCAF1 ALOXE3 SLC7A5 CPA4 TNFRSF10B MALAT1
TEAD1 FGA RTN4 TRIB1 THOC6 AHNAK CLK1 CTDSP2 MARCHF4 ZNF76 DHRS3 WDR74 MIR30A TANK ST6GAL2 RAB11A GINS1 ERRFI1 NRP1 YWHAE MRPS12 RIOK3 LASP1 BCL9L MYADM
MED16 LGALS8 LINC00313 CCDC59 CALD1 TRIP6 GPX8 POLR3E NUDCD3 RAD23B PNO1 PVR LINC00273 PRKCI ATAD2 PDCD1LG2 SNORD34 MIR4669 LINC00111 SRI NOLC1 STX10 PRR11 MIR554 AP2A1
CLDN16 RBM17 ZNF181 NOP53 CARD16 MIR3926-2 NAA50 ZBED5 LAMB2 SERPINA3 IKBKG KMT2E LRP6 MIEF2 GLIPR1L1 COQ8B SNORD33 CAVIN1 MYL12B DUSP14 COL7A1 GPRC5A CCDC148 HSPA5 RNU11
H4C16 DAW1 MIR663B TRAF2 ESRP2 DKK1 PDE8A ANKRD2 LINC00474 ILF2 SIX5 NDUFS7 RHCG LINC00324 H2BC21 SNORD2 POLG ALDH3A1 AMOTL2 LUC7L2 FBXL18 RNU4ATAC BANF1 CALM3

Experiment (factor, cell type, genome): TEAD4 A549 HG19
